Gene set: MP:0003209 abnormal pulmonary elastic fiber morphology
Species: Mus musculus
Database: Enrichr library MGI Mammalian Phenotype 2017
Set type: genes associated with a phenotype

Genes (15):
Cav1, Ctsa, Efemp2, Fgf10, Fut8, Hoxa5, Itga8, Lox, Ltbp4, Mmp14, Sftpc, Sftpd, Slc2a10, Tgfb3, Tlr4
